immunodeficiency 15B
Rattus norvegicus, Rat Genome Database disease ontology annotations

A severe combined immunodeficiency characterized by onset in infancy of life-threatening bacterial, fungal, and viral infections, failure to thrive, impaired differentiation and activation of immune cells, and hypo- or agammaglobulinemia but relatively normal B and T cell numbers that has material basis in homozygous or compound heterozygous mutation in the IKBKB gene on chromosome 8p11.21.

Identifier: DOID:0111959
Synonyms: IMD15B; SEVERE COMBINED IMMUNODEFICIENCY DUE TO IKK2 DEFICIENCY
Parent terms: is a autosomal recessive disease; is a severe combined immunodeficiency; is a IMMUNODEFICIENCY 15
Evidence codes: ISO sequence orthology

Genes annotated directly (1):
- Ikbkb (inhibitor of nuclear factor kappa B kinase subunit beta): ISO from OMIM; ISO from ClinVar PMID:25741868
